Organism: Sus scrofa
Source: Gene Ontology annotations
Aspect: molecular function
Evidence codes: IEA electronic annotation

Genes annotated directly (1):
- POLR1E (RNA polymerase I subunit E): enables, IEA

GO term: RNA polymerase I general transcription initiation factor binding
Binding to an RNA polymerase I transcription factor, a protein required to initiate or regulate transcription by RNA polymerase I.
Identifier: GO:0001179
Parent terms: is a general transcription initiation factor binding
